biofilm formation: abnormal
Saccharomyces cerevisiae S288C, Saccharomyces Genome Database phenotype annotations

The ability to form a layer on solid surfaces with or without other microorganisms.

Genes whose perturbation gives this phenotype (1):
- MSS11 (Mss11p): overexpression, classical genetics, mats are of a smaller diameter than in the control PMID:22384390
